Organism: Homo sapiens
Source: miEAA, NPInter mature

microRNAs (27):
hsa-miR-484 hsa-miR-577 hsa-miR-590-3p hsa-miR-548e-3p hsa-miR-302d-3p hsa-miR-10b-3p hsa-miR-548a-3p hsa-miR-802 hsa-miR-302b-3p hsa-miR-9-3p hsa-miR-96-3p hsa-miR-586 hsa-miR-1284 hsa-miR-29b-2-5p hsa-miR-1271-5p hsa-miR-199b-3p hsa-miR-29c-3p hsa-miR-548f-3p hsa-miR-548l hsa-miR-1911-3p hsa-miR-589-3p hsa-miR-615-3p hsa-miR-628-3p hsa-miR-466 hsa-miR-4272
hsa-miR-4269 hsa-miR-1910-5p

microRNA set: AMPD3
